# gingival fibromatosis-hypertrichosis syndrome

Organism: Homo sapiens
Source: GenCC gene-disease validity submissions

Genes (1):
- ABCA5 (ATP binding cassette subfamily A member 5): limited (autosomal recessive, Ambry Genetics); supportive (autosomal dominant, Orphanet) PMID:24831815; limited (autosomal recessive, G2P) PMID:24831815

Identifier: MONDO:0007610
